iModulon: single_gene_3 iModulon
Species: Sulfolobus acidocaldarius DSM 639
Database: iModulonDB, dataset modulome
Category: Uncharacterized
Method: independent component analysis of an RNA expression compendium
Expression variance explained: 0.24%

Member genes:
- SACI_RS11955: hypothetical protein
